Batis maritima: curated Gene Ontology annotations
Source: UniProt-GOA
Evidence codes: IDA direct assay

S-adenosylmethionine-dependent methyltransferase activity (molecular function, GO:0008757)
- BMCT (Methyl halide transferase): enables, IDA PMID:10097085

carbon-halide lyase activity (molecular function, GO:0016848)
- BMCT: enables, IDA PMID:10097085

cellular response to salt stress (biological process, GO:0071472)
- BMCT: acts upstream of or within positive effect, IDA PMID:10097085
